Gene list: TG(20:2n6/20:4(5Z,8Z,11Z,14Z)/20:4(8Z,11Z,14Z,17Z))
Species: Homo sapiens
Database: Harmonizome dataset HMDB Metabolites of Enzymes
Link: http://www.hmdb.ca/metabolites/HMDB53519
Set type: metabolite
Association: protein-metabolite associations by manual literature curation
Measurement: association by literature curation

Genes (34):
- SLC27A1 (solute carrier family 27 member 1)
- CPT1B (carnitine palmitoyltransferase 1B)
- DGAT1 (diacylglycerol O-acyltransferase 1)
- DGAT2 (diacylglycerol O-acyltransferase 2)
- CPT2 (carnitine palmitoyltransferase 2)
- CES1 (carboxylesterase 1)
- APOC3 (apolipoprotein C3)
- MOGAT3 (monoacylglycerol O-acyltransferase 3)
- PNLIPRP2 (pancreatic lipase related protein 2 (gene/pseudogene))
- APOB (apolipoprotein B)
- PNPLA4 (patatin like domain 4, phospholipase and triacylglycerol lipase)
- LIPG (lipase G, endothelial type)
- MOGAT2 (monoacylglycerol O-acyltransferase 2)
- APOA4 (apolipoprotein A4)
- PLB1 (phospholipase B1)
- CD36 (CD36 molecule (CD36 blood group))
- LIPA (lipase A, lysosomal acid type)
- MGLL (monoglyceride lipase)
- CPT1A (carnitine palmitoyltransferase 1A)
- CETP (cholesteryl ester transfer protein)
- LIPF (lipase F, gastric type)
- LIPE (lipase E, hormone sensitive type)
- LPL (lipoprotein lipase)
- PNLIP (pancreatic lipase)
- LIPC (lipase C, hepatic type)
- APOE (apolipoprotein E)
- APOA5 (apolipoprotein A5)
- PNLIPRP1 (pancreatic lipase related protein 1)
- P4HB (prolyl 4-hydroxylase subunit beta)
- PNPLA3 (patatin like domain 3, 1-acylglycerol-3-phosphate O-acyltransferase)
- MOGAT1 (monoacylglycerol O-acyltransferase 1)
- APOA1 (apolipoprotein A1)
- MTTP (microsomal triglyceride transfer protein)
- CEL (carboxyl ester lipase)
